organic hydroxy compound transport
Macaca mulatta, Gene Ontology annotations

The directed movement of an organic hydroxy compound (organic alcohol) into, out of or within a cell, or between cells, by means of some agent such as a transporter or pore. An organic hydroxy compound is an organic compound having at least one hydroxy group attached to a carbon atom.

Identifier: GO:0015850
Synonyms: organic alcohol transport
Parent terms: is a transport
Child terms with annotated genes: serotonin secretion (3); bile acid and bile salt transport (23); lactate transport (6); polyol transmembrane transport (7); myo-inositol transport (3); sterol transport (60); pyridoxine transport (3); ethanolamine transport (2); retinol transport (3); aldosterone secretion (1); corticosterone secretion (1); catecholamine secretion (1); serotonin uptake (9); catecholamine uptake (7); doxorubicin transport (1)
Aspect: biological process
Evidence codes: IEA electronic annotation

Genes annotated directly (2):
- SLC18A1 (solute carrier family 18 member A1): involved in, IEA
- SLC18A2 (solute carrier family 18 member A2): involved in, IEA

Further genes annotated to more specific terms (121):
APOA4, SLCO1B3, SLC10A1, AQP7, SLC6A2, SLC10A5, APOA1, STRA6, SLC2A13, APOM, AQP9, APOA2, STARD5, SLC18B1, ABCG1, SOAT1, SLC16A8, APOC1, APOB, ABCC4, OSBPL7, SLC16A1, SLC22A1, SLC18A3, SLC5A8,
APOA5, SLC10A6, VPS51, SLC22A3, LDLRAP1, SLC22A2, SERAC1, NPC1L1, SLC5A11, RELCH, SOAT2, ABCG8, SLC44A3, OSBP, SLC10A2, TPCN2, RAB7A, SLC51B, ABCD3, SLC44A1, SLC6A3, STARD3NL, OSBPL1A, SCP2, VAPB,
SLC19A2, CETP, SLCO1C1, ATP8B1, WNK4, OSBPL6, A0A5F8AF03, MAPK15, SLC16A7, AQP2, ARV1, SLC44A5, TMEM245, ABCG4, NCOA2, AQP10, SLC19A3, GRAMD1B, KCNQ1, GRAMD1C, VPS52, NPC2, RALBP1, SLC5A3, ABCG5,
ABCB11, TSPO2, SYK, STAR, SLC44A2, STARD3, SLC6A4, VPS53, CD36, VAPA, PIP4K2A, SCARB1, APOE, SLC16A3, SLC29A4, VPS54, LCAT, SLCO1A2, AQP3, SLC5A12, ABCA7, LDLR, DCTN1, NPC1, ABCC2,
MTTP, ABCA5, SLC51A, AQP11, LOC699486, MSR1, RBP4, FCER1G, SLC44A4, ABCC11, VIP, LIPG, ABCA1, OSBPL2, SLC10A4, OSBPL3, NCOA1, STARD4, GRAMD1A, SLC49A4, TSKU
